Organism: Homo sapiens
Source: Probes & Drugs

Targets (4):
- CAVIN4 (caveolae associated protein 4): covalent
- MURE: covalent
- MURD: covalent
- MURB: covalent

Compound: PD138912
